Gene list: Downregulation of SMAD2/3:SMAD4 transcriptional activity
Species: Homo sapiens
Database: Harmonizome dataset Reactome Pathways 2024
Link: https://reactome.org/PathwayBrowser/#/R-HSA-2173795
Set type: pathway
Association: protein-pathway associations from curated pathways
Measurement: association by literature curation

Genes (31):
- ATP1B4 (ATPase Na+/K+ transporting family member beta 4)
- HDAC1 (histone deacetylase 1)
- MAPK1 (mitogen-activated protein kinase 1)
- MAPK3 (mitogen-activated protein kinase 3)
- NCOR1 (nuclear receptor corepressor 1)
- NCOR2 (nuclear receptor corepressor 2)
- NEDD4L (NEDD4 like E3 ubiquitin protein ligase)
- PARP1 (poly(ADP-ribose) polymerase 1)
- PPM1A (protein phosphatase, Mg2+/Mn2+ dependent 1A)
- RNF111 (ring finger protein 111)
- RPS27A (ribosomal protein S27a)
- SERPINE1 (serpin family E member 1)
- SKI (SKI proto-oncogene)
- SKIL (SKI like proto-oncogene)
- SMAD2 (SMAD family member 2)
- SMAD3 (SMAD family member 3)
- SMAD4 (SMAD family member 4)
- SMAD7 (SMAD family member 7)
- SMURF2 (SMAD specific E3 ubiquitin protein ligase 2)
- SNW1 (SNW domain containing 1)
- STAT1 (signal transducer and activator of transcription 1)
- TGIF1 (TGFB induced factor homeobox 1)
- TGIF2 (TGFB induced factor homeobox 2)
- TRIM33 (tripartite motif containing 33)
- UBA52 (ubiquitin A-52 residue ribosomal protein fusion product 1)
- UBB (ubiquitin B)
- UBC (ubiquitin C)
- UBE2D1 (ubiquitin conjugating enzyme E2 D1)
- UBE2D3 (ubiquitin conjugating enzyme E2 D3)
- USP9X (ubiquitin specific peptidase 9 X-linked)
- WWTR1 (WW domain containing transcription regulator 1)
